# terminal region determination (GO:0007362)

Organism: Drosophila melanogaster
Source: FlyEnrichr library GO Biological Process 2018
Set type: genes annotated to a Gene Ontology biological process

Genes (26):
- csw (corkscrew)
- cic (capicua)
- hkb (huckebein)
- fs(1)M3 (female sterile (1) M3)
- fs(1)N (female sterile (1) Nasrat)
- sog (short gastrulation)
- hb (hunchback)
- gt (giant)
- ush (u-shaped)
- tll (tailless)
- bowl (brother of odd with entrails limited)
- clos (closca)
- tsg (twisted gastrulation)
- tup (tailup)
- trk (trunk)
- tld (tolloid)
- fog (folded gastrulation)
- peb (pebbled)
- Raf (Raf oncogene)
- lin (lines)
- pnt (pointed)
- Dsor1 (Downstream of raf1)
- knk (knickkopf)
- fs(1)h (female sterile (1) homeotic)
- tor (torso)
- tsl (torso-like)
